# larynx epithelium

Organism: Mus musculus
Source: Alliance of Genome Resources curated wild-type expression
Aspect: anatomical structure

Genes expressed here (7):
- Erap1 (endoplasmic reticulum aminopeptidase 1): (TS28, knock-in reporter)
- Gabbr1 (gamma-aminobutyric acid type B receptor subunit 1): (TS28, knock-in reporter)
- Sstr1 (somatostatin receptor 1): (TS28, knock-in reporter)
- Axl (AXL receptor tyrosine kinase): (TS28, knock-in reporter)
- B3galt2 (UDP-Gal:betaGlcNAc beta 1,3-galactosyltransferase, polypeptide 2): (TS28, knock-in reporter)
- Scn9a (sodium channel, voltage-gated, type IX, alpha): (TS28, knock-in reporter)
- Ppard (peroxisome proliferator activator receptor delta): (TS28, knock-in reporter)

Identifier: EMAPA:35472
Parent terms: is a respiratory system epithelium; part of larynx
